Organism: Homo sapiens
Source: Enrichr library PanglaoDB Augmented 2021
Set type: marker genes of a cell type
Resource: https://panglaodb.se/

Genes (176):
ACE, ACP5, ADA2, ADGRE1, ADGRE3, AIF1, ALOX5AP, AOAH, APOBEC3A, APOBR, AQP9, AR, BIN2, C1orf162, C3AR1, C5AR1, CASP1, CCL3, CCL4, CCR1, CCR2, CCR5, CD14, CD163, CD300A,
CD300C, CD300LB, CD300LF, CD33, CD36, CD40, CD44, CD48, CD53, CD68, CD7, CD86, CEACAM4, CEBPB, CFP, CLEC10A, CLEC12A, CLEC7A, CMKLR1, CSF1R, CSF2RB, CSF3R, CSTA, CTSS, CX3CR1,
CXCL10, CXCR4, CYBB, CYTH4, DOK2, DPEP2, DYSF, EVI2B, FCER1G, FCGR1A, FCGR2B, FCGR2C, FCGR3A, FCGR3B, FCN1, FGD2, FGL2, FGR, FN1, FPR1, FPR2, FUT4, GBP1, GHSR, HCK,
HK3, HLA-DRA, ICAM1, IDO1, IFI30, IFIT1, IFIT3, IFITM3, IGSF6, IL10RA, IL1B, IL1RN, IRF7, ITGAL, ITGAM, ITGAX, ITGB2, JAML, LAPTM5, LCP2, LGALS9, LILRA1, LILRB1, LILRB2, LRRC25,
LSP1, LST1, LTA4H, LY6E, LY86, LYN, LYST, LYZ, MEFV, MGMT, MNDA, MPEG1, MRC1, MS4A14, MS4A6A, MS4A7, MX1, MYO1F, NAAA, NCF1, NCF1B, NCF1C, NCF2, NCF4, NFAM1,
NFKBIZ, OAS1, P2RY13, PADI4, PARVG, PECAM1, PILRA, PLAU, PLEK, PLSCR1, PRTN3, PSAP, PTAFR, PTPRC, PYCARD, RGS1, RGS18, RGS2, RHOC, RNASE6, S100A12, S100A4, S100A8, S100A9, SASH3,
SELE, SELL, SERPINA1, SIGLEC5, SIGLEC7, SIGLEC9, SIRPB2, SNX20, SPI1, SPN, TAGAP, TET2, TLR1, TLR2, TLR4, TLR8, TNF, TNFRSF14, TNFRSF1B, TNFSF10, TREM1, TYMP, TYROBP, VCAN, VNN2,
ZFP36L2

Gene set: Monocytes
